Organism: Rattus norvegicus
Source: Gene Ontology annotations
Aspect: biological process
Evidence codes: ISO sequence orthology

Genes annotated directly (2):
- Sgo2 (shugoshin 2): acts upstream of or within, ISO
- Meikin (meiotic kinetochore factor): acts upstream of or within, ISO

GO term: meiosis I sister chromatid cohesion
The cell cycle process in which sister chromatids of a replicated chromosome are joined along the entire length of the chromosome during meiosis I.
Identifier: GO:0010789
Synonyms: meiotic sister chromatid cohesion involved in meiosis I
Parent terms: is a meiotic sister chromatid cohesion
